Familial mitral valve prolapse
Homo sapiens, Orphanet rare diseases and associated genes

A rare familial congenital mitral malformation characterized by systolic displacement of one or both mitral leaflets >2 mm beyond the annular plane into the left atrium. Typical histological findings include myxomatous degeneration and degradation of collagen and elastin. Patients may remain asymptomatic or develop complications such as severe mitral regurgitation, endocarditis, and heart failure.

Identifier: ORPHA:741
Parent terms: is a Congenital mitral valve insufficiency and/or stenosis; is a Genetic cardiac anomaly

Associated genes (1):
- DCHS1 (dachsous cadherin-related 1): disease-causing germline mutation(s) (loss of function), PMID:26258302
